LSM6 (Homo sapiens): relations recorded in MSigDB transcription factor motif sets

LSM6 has its expression controlled by IRF1; IRF2; IRF7; RFX1.